Organism: Danio rerio
Source: Alliance of Genome Resources disease annotations
Evidence codes: IEA electronic annotation

Associated genes (9):
- trim36 (tripartite motif containing 36): implicated via orthology, IEA based on TRIM36 (Hsa)
- efna5b (ephrin A5b): implicated via orthology, IEA based on Efna5 (Mmu)
- nuak2 (NUAK family, SNF1-like kinase, 2): implicated via orthology, IEA based on NUAK2 (Hsa)
- efna5a (ephrin A5a): implicated via orthology, IEA based on Efna5 (Mmu)
- lmo4b (LIM domain only 4b): implicated via orthology, IEA based on Lmo4 (Mmu)
- rpgrip1l (RPGRIP1 like): implicated via orthology, IEA based on RPGRIP1L (Hsa)
- mtrr (5-methyltetrahydrofolate-homocysteine methyltransferase reductase): implicated via orthology, IEA based on MTRR (Hsa)
- cecr2 (CECR2 histone acetyl-lysine reader): implicated via orthology, IEA based on Cecr2 (Mmu)
- lmo4la (LIM domain only 4-like a): implicated via orthology, IEA based on Lmo4 (Mmu)

Further genes annotated to more specific terms (8):
cep55l, flvcr2a, flvcr2b, slc7a14a, slc7a1a, slc7a1b, slc7a2, zgc:175280

Disease: anencephaly
A congenital nervous system abnormality characterized by failure of the anterior neuropore to close resulting in partial or complete absence of the cranial vault accompanied by absence of overlying tissues, including the brain and cerebral hemispheres, skull and scalp.
Identifier: DOID:0060668
Synonyms: anencephalia; anencephalias; anencephalus; ANPH; aprosencephalies; Aprosencephaly
Parent terms: is a neural tube defect; is a congenital nervous system abnormality; is a Abnormalities, Severe Teratoid
Child terms with annotated genes: hydranencephaly (8)
